Disease: Oculocutaneous Albinism Type VIII
Species: Rattus norvegicus
Database: Rat Genome Database disease ontology annotations
Identifier: DOID:9001432
Synonyms: DCT-RELATED DISORDER; OCA8; OCULOCUTANEOUS ALBINISM TYPE 8
Parent terms: is a Nonsyndromic Oculocutaneous Albinism
Evidence codes: ISO sequence orthology

Genes annotated directly (1):
- Dct (dopachrome tautomerase): ISO from ClinVar; ISO from OMIM
